Organism: Bos taurus
Source: Gene Ontology annotations
Aspect: molecular function
Evidence codes: IBA biological aspect of ancestor; IEA electronic annotation

Genes annotated directly (2):
- FCGR2A (Fc fragment of IgG receptor IIa): enables, IBA
- FCGR2B (Fc gamma receptor IIb): enables, IBA

Genes annotated directly: enables, IEA (5):
FCGR1A PIP UMOD FCER1G FCGRT

GO term: IgG binding
Binding to an immunoglobulin of an IgG isotype.
Identifier: GO:0019864
Parent terms: is a immunoglobulin binding
